# regulation of Cdc42 protein signal transduction

Organism: Homo sapiens
Source: Harmonizome dataset GO Biological Process Annotations 2025
Set type: biological process
Association: gene-biological process associations from curated gene annotations
Measurement: association by literature curation

Any process that modulates the frequency, rate or extent of Cdc42 protein signal transduction. (Gene Ontology, GO_0032489)

Genes (8):
- ABCA1 (ATP binding cassette subfamily A member 1)
- ABL1 (ABL proto-oncogene 1, non-receptor tyrosine kinase)
- APOA1 (apolipoprotein A1)
- APOC3 (apolipoprotein C3)
- APOE (apolipoprotein E)
- NRP1 (neuropilin 1)
- REPS1 (RALBP1 associated Eps domain containing 1)
- RIT2 (Ras like without CAAX 2)

Link: http://amigo.geneontology.org/amigo/term/GO:0032489
